chronic fatigue syndrome
Rattus norvegicus, Alliance of Genome Resources disease annotations

A syndrome that involves prolonged and severe tiredness or weariness that is unrelated to exertion, is not relieved by rest and for a minimum of six months and is not directly caused by other conditions.

Identifier: DOID:8544
Synonyms: CFS; chronic fatigue and immune dysfunction syndrome; Chronic Fatigue Disorder; chronic fatigue disorders; Chronic Fatigue Fibromyalgia Syndrome; chronic fatigue-fibromyalgia syndromes
Parent terms: is a muscular disease; is a syndrome; is a neuromuscular disease; is a encephalomyelitis; is a viral infectious disease
Evidence codes: IEA electronic annotation

Associated genes (14):
- Disc1 (DISC1 scaffold protein): implicated via orthology, IEA based on DISC1 (Hsa)
- Cx3cl1 (C-X3-C motif chemokine ligand 1): marker via orthology, IEA based on CX3CL1 (Hsa)
- Serpinf1 (serpin family F member 1): marker via orthology, IEA based on SERPINF1 (Hsa)
- Cxcl9 (C-X-C motif chemokine ligand 9): marker via orthology, IEA based on CXCL9 (Hsa)
- Ccl24 (C-C motif chemokine ligand 24): marker via orthology, IEA based on CCL24 (Hsa)
- Cd28 (Cd28 molecule): marker via orthology, IEA based on CD28 (Hsa)
- Kir3dl1 (killer cell immunoglobulin like receptor, three Ig domains and long cytoplasmic tail 1): implicated via orthology, IEA based on KIR3DS1 (Hsa)
- Slc6a4 (solute carrier family 6 member 4): implicated via orthology, IEA based on SLC6A4 (Hsa) | marker via orthology, IEA based on SLC6A4 (Hsa)
- Ren (renin): marker via orthology, IEA based on REN (Hsa)
- RT1-Ba (RT1 class II, locus Ba): implicated via orthology, IEA based on HLA-DQA1 (Hsa)
- Vegfa (vascular endothelial growth factor A): marker via orthology, IEA based on VEGFA (Hsa)
- Prf1 (perforin 1): marker via orthology, IEA based on PRF1 (Hsa)
- Trpc6 (transient receptor potential cation channel, subfamily C, member 6): implicated via orthology, IEA based on TRPC6 (Hsa)
- Il16 (interleukin 16): marker via orthology, IEA based on IL16 (Hsa)
